melanocyte differentiation
Macaca mulatta, Gene Ontology annotations

The process in which a relatively unspecialized cell acquires specialized features of a melanocyte.

Identifier: GO:0030318
Synonyms: melanocyte cell differentiation; melanophore differentiation
Parent terms: is a pigment cell differentiation
Aspect: biological process
Evidence codes: IBA biological aspect of ancestor; IEA electronic annotation

Genes annotated directly (3):
- ENPP1 (ectonucleotide pyrophosphatase/phosphodiesterase 1): involved in, IEA
- KIT (KIT proto-oncogene, receptor tyrosine kinase): involved in, IEA
- OR51E2 (olfactory receptor, family 51, subfamily E, member 2): involved in, IEA

Genes annotated directly: involved in, IBA (5):
- CITED1 (Cbp/p300 interacting transactivator with Glu/Asp rich carboxy-terminal domain 1)
- LRMDA (leucine rich melanocyte differentiation associated)
- MITF (melanocyte inducing transcription factor)
- OCA2 (OCA2 melanosomal transmembrane protein)
- TYRP1 (tyrosinase related protein 1)
